Organism: Homo sapiens
Source: miEAA, NPInter precursor

microRNAs (1):
- hsa-mir-320a

microRNA set: ATP7A
